aceruloplasminemia
Xenopus laevis, Alliance of Genome Resources disease annotations

An iron metabolism disease that has material basis in a mutation in the ceruloplasmin gene characterized by progressive neurodegeneration of the retina and basal ganglia and diabetes mellitus.

Identifier: DOID:0050711
Synonyms: CP-RELATED CONDITION; DEFICIENCY OF FERROXIDASE; familial apoceruloplasmin deficiency; hereditary hypoceruloplasminemia; NBIA10; neurodegeneration with brain iron accumulation-10
Parent terms: is a autosomal recessive disease; is a neurodegenerative disease; is a iron metabolism disease; is a inherited metabolic disorder
Evidence codes: IEA electronic annotation

Associated genes (1):
- cp.L (ceruloplasmin (ferroxidase) L homeolog): implicated via orthology, IEA based on CP (Hsa)
